Organism: Homo sapiens
Source: ChEA3 tissue library, fibroblast
Content: genes co-expressed with the factor in samples of this tissue

Co-expressed genes (300):
CCDC91, TCEANC2, RGPD3, MIPEPP1, HMGB1P10, MAEL, UBE2D3P1, BAZ1B, RP11-438E8.2, RPS20P1, CNOT4, ATP5MGP2, R3HDML, IFRD2, RP1-96H9.5, CEACAM22P, C2orf80, TMEM105, MRLN, OSTCP5, NFU1P2, IYD, RP1-152L7.8, FAXDC2, CIROZ,
RP3-354N19.3, GUSBP5, PROK1, NSUN6, MAPDA, TNFSF14, DIS3L2, RP11-10G15.4, SLC19A3, DNAJC2, LTBR, AC005517.3, C11orf40, WDR97, APOC1P1, RAB33B, NYAP2, ENPP7P11, TBL1XR1, PLD6, CYP2B6, AKAP10, SLC22A11, G6PC2, NLRP12,
ANAPC11, RP11-310H4.6, AC007618.3, CCPG1, LPAR6, PRPF38AP2, PPIAP20, CKAP2, GABRG3, PRR23C, HARS1, RPSAP68, RP11-307A17.2, PPP1R8P1, PRRG4, FBXW10, TOR1AIP2, RPL12P15, MRPL21, MICOS10, FDPSP5, RP11-231P20.2, TMC7, DUOX1, CYP2B7P,
ELOCP31, TMEM52B, LYPLA1P1, SOAT1, RSPH10B2, CTD-2014B16.1, RPL5P4, RSL24D1P8, SGSM1, SLC9A7P1, AC073551.1, SLC47A1, EYS, RP11-331F4.4, WNT9B, TBC1D27P, ARL11, TDRD15, MYO1F, UBE2Q2P2, RP11-649E7.8, NPM1P35, RP11-361F15.5, AEBP2, FAM9B,
FMO5, RP11-629B11.4, RP11-486O13.5, BNIP3P37, TRPV1, SIGLEC10, RP11-88E18.1, RP11-342M1.6, RP11-626K17.5, OR5T3, USP17L27, USP17L28, USP17L29, USP17L30, RP11-534P19.1, MARK2P13, IFNA16, AC005255.6, RP11-88L20.1, AC018880.1, LIPT1P1, OPN1MW3, MTND3P13, RP11-501H19.2, OR10G6,
NIP7P1, TMEM41B, AC073333.1, PNPT1P2, MTND1P28, UGT2B29P, FATE1, RP11-468N14.5, AC092638.1, GARIN3, RP11-57G10.1, C16orf78, OR5M3, RP11-768G3.1, AP000403.3, FMO10P, NDUFS5P4, RP11-170L3.7, SCGN, PIGPP4, AC136352.1, CLUHP11, OR2T6, SPO11, HIRAP1,
SLC2A7, OR5BB1P, MTND5P35, FTHL17, C1QL1P1, RP11-282M24.1, OR51L1, RP11-179G8.1, BNIP3P41, GLUD1P9, RP11-182E14.1, HDGFL1, OR8A2P, OR14C36, LILRB1, AC093063.2, SAGE3P, MTND4P5, RP11-177B4.1, OR6C75, RP11-589N15.1, OR2G6, AKR7L, PRAMEF22, OR7G2,
SNW1, ZNF646P1, RP11-399F4.1, RP11-358N4.6, OR1M1, LYZL2, OR13A1, TRIM64B, ANKRD66, LONRF2P2, RSPH10B, OR4Q1P, CARTPT, FAM24A, RP4-591B8.3, PABPC1P8, MED15P8, RP11-334E6.4, DNAJB8, OR5AC4P, SLC20A1P3, POM121L3P, OR4F7P, LINC03042, MTND4P27,
THEMIS3P, APCS, RPL32P35, FAM166AP6, RP11-434H6.2, TRPV5, OR11H2, SPATA31D3, OR1I1, RP11-380D15.2, RP11-366M4.19, RP11-50I19.1, LGALS9B, IFNL3, UBTFL1, BCRP4, RP11-126O22.9, NCR2, NPAP1P6, ABCD1P2, PRAMEF34P, TMEM216, RP11-746P2.6, RP11-402P6.2, SPATA31D4,
TRIM31, OR2AP1, CSNK1A1, GOLGA8EP, RP11-16P20.2, MYCBPAP, IRF5P1, KLK15, GTF2F2P2, FAM47A, LA16C-60G3.6, SPATA31A6, ADAM2, GFRA4, MARCKS, KRT125P, VTCN1, ENPP6, POTEA, MTND2P18, SLC34A1, PASD1, P2RY10BP, TRIM60P13, BRS3,
EI24P3, CCR2, TRAV3, RP11-114F3.2, PPIAP17, VN2R3P, RP11-153M7.3, OR6B3, AC090954.5, KRT18P50, SLC22A12, FABP3P2, LCN8, GPR42, NPAP1P4, RP11-59D5__B.3, IL17A, RP11-692E14.1, PPP1R2C, RP11-548K12.5, HORMAD2, OR52N3P, SOX7, CLMN, VN2R1P,
SLC10A2, RNF152P1, ACTL9, PAWRP1, GRAMD4P2, RPL23AP74, AKAP4, KCNC2, HSD3BP2, FABP9, RP11-104C4.2, CFAP107, SIGLEC12, TCP11X2, TRGV5, PRR35, RP11-848P1.7, RP11-104H15.12, CD84, AGR3, PHAX, OR51I2, GGT6, RP11-74M13.4, KRTAP10-7

Transcription factor: TPRX1 (tetrapeptide repeat homeobox 1)
